Curated Gene Ontology annotations of one organism
Evidence codes: EXP inferred from experiment; IDA direct assay; ISS sequence or structural similarity

4-hydroxybutyrate dehydrogenase activity (molecular function, GO:0047577)
- 4hbD (4-hydroxybutyrate dehydrogenase): enables, EXP PMID:7606170; enables, EXP PMID:8550525; enables, EXP PMID:8328804

citrate synthase activity (molecular function, GO:0036440)
- CKL_0973 (Citrate (Re)-synthase): enables, IDA PMID:17400742

glycine-tRNA ligase activity (molecular function, GO:0004820)
- glyQS (Glycine--tRNA ligase): enables, ISS

homoserine O-acetyltransferase activity (molecular function, GO:0004414)
- metAA (Homoserine O-acetyltransferase): enables, EXP PMID:28581482

protein dimerization activity (molecular function, GO:0046983)
- glyQS: enables, ISS

Organism: Clostridium kluyveri DSM 555
